GO term: phosphomannomutase activity
Species: Aspergillus nidulans FGSC A4
Database: Gene Ontology annotations
Description: Catalysis of the reaction: alpha-D-mannose 1-phosphate = D-mannose 6-phosphate.
Identifier: GO:0004615
Parent terms: is a intramolecular phosphotransferase activity
Aspect: molecular function
Evidence codes: IBA biological aspect of ancestor; IEA electronic annotation

Genes annotated directly (1):
- sec53 (phosphomannomutase SEC53): enables, IBA; IEA
